# vascular endothelium

Organism: Homo sapiens
Source: Harmonizome dataset TISSUES Curated Tissue Protein Expression Evidence Scores
Set type: tissue
Association: protein-tissue associations by integrating evidence from manual literature curation
Measurement: association by literature curation

The innermost lining of a blood vessel. (BRENDA Tissue and Enzyme Source Ontology, BTO_0001853)

Genes (92):
ADD2 IFITM3 RIPK3 TNFAIP2 ACE JAG1 ECE1 KCNIP2 ANGPTL4 DNAJC13 EIF3M POGLUT2 THBS1 PDE4D S1PR1 SMAD7 CHST1 PLTP SKIL P4HA3 ANTXR2 RIPK1 SAMD9 ITGAV CLCN6
DNAJB6 CCN2 AKAP12 EMCN TSC2 RPL5 ARNT RANBP1 FN1 CD109 PHLDB2 DGKE RPA1 FBN2 SCARF1 TRPV4 ZNF419 PTPRG SECISBP2L SELE ZNF71 BMAL2 CLCN3 JAM2 PDSS1
HHIP CLCN2 OTOG STYX CCL23 FKBP5 CHST2 CLCN5 VWF PLOD2 MCAM AEBP1 ESM1 ANGPT2 ANXA2 HERPUD1 NDST1 TXNDC17 ARL1 TCERG1 APBB2 CDCA8 CDC5L NOTCH1 ZNF580
VCAM1 MYLK NDOR1 OTOGL POLI ABI1 GNPDA2 ARL4A FLNB RORA MED6 FADD CFLAR ZRANB1 TNFRSF25 NDRG1 FIBP
